GO term: multicellular organismal-level iron ion homeostasis
Species: Xenopus laevis
Database: Gene Ontology annotations
Description: A chemical homeostatic process involved in the maintenance of a steady state level of iron within extracellular body fluids, such as blood, xylem or phloem, of a multicellular organism. This is distinct from maintenance of cellular homeostasis, which occurs within a cell.
Identifier: GO:0060586
Synonyms: multicellular organismal iron ion homeostasis
Parent terms: is a monoatomic cation homeostasis; is a inorganic ion homeostasis; is a multicellular organismal-level chemical homeostasis
Aspect: biological process
Evidence codes: ISS sequence or structural similarity

Genes annotated directly (1):
- cybrd1.L (cytochrome b reductase 1 L homeolog): acts upstream of or within, ISS
